Organism: Gallus gallus
Source: Gene Ontology annotations
Aspect: molecular function
Evidence codes: IEA electronic annotation

Genes annotated directly: enables, IEA (6):
MINDY2, IKBKE, MINDY1, UBQLN4, LOC100858626, UFD1

GO term: K48-linked polyubiquitin modification-dependent protein binding
Binding to a protein upon poly-ubiquitination formed by linkages between lysine residues at position 48 in the target protein.
Identifier: GO:0036435
Parent terms: is a polyubiquitin modification-dependent protein binding
